Organism: Homo sapiens
Source: miEAA, MNDR precursor

microRNAs (526):
hsa-mir-485, hsa-mir-153-1, hsa-mir-92a-2, hsa-mir-548a-1, hsa-mir-132, hsa-mir-34a, hsa-mir-933, hsa-mir-941-1, hsa-mir-218-1, hsa-mir-26a-1, hsa-mir-449b, hsa-mir-448, hsa-mir-515-2, hsa-mir-489, hsa-mir-100, hsa-mir-101-1, hsa-mir-190a, hsa-mir-718, hsa-mir-23b, hsa-mir-544a, hsa-mir-1296, hsa-mir-454, hsa-mir-24-2, hsa-mir-548d-2, hsa-mir-147b,
hsa-mir-519e, hsa-mir-323a, hsa-mir-432, hsa-mir-1323, hsa-mir-500b, hsa-mir-208a, hsa-mir-922, hsa-mir-181a-1, hsa-mir-658, hsa-mir-1227, hsa-mir-24-1, hsa-mir-450a-2, hsa-mir-297, hsa-mir-26b, hsa-mir-524, hsa-mir-378a, hsa-mir-488, hsa-mir-615, hsa-mir-527, hsa-mir-675, hsa-mir-3130-1, hsa-mir-521-1, hsa-mir-539, hsa-mir-324, hsa-mir-29b-1,
hsa-mir-517a, hsa-mir-19b-2, hsa-mir-499a, hsa-mir-592, hsa-let-7f-1, hsa-mir-3163, hsa-mir-612, hsa-mir-885, hsa-mir-376a-2, hsa-mir-1266, hsa-mir-200b, hsa-mir-515-1, hsa-mir-133a-2, hsa-mir-337, hsa-mir-196a-2, hsa-mir-509-1, hsa-let-7e, hsa-mir-516b-2, hsa-mir-1286, hsa-mir-518a-2, hsa-mir-29b-2, hsa-mir-550a-2, hsa-mir-451a, hsa-mir-1915, hsa-mir-216a,
hsa-mir-30d, hsa-mir-552, hsa-mir-183, hsa-mir-663a, hsa-mir-1469, hsa-mir-182, hsa-mir-103b-2, hsa-mir-373, hsa-mir-636, hsa-mir-1302-2, hsa-mir-27a, hsa-mir-629, hsa-mir-3151, hsa-mir-198, hsa-mir-521-2, hsa-mir-520a, hsa-mir-378g, hsa-mir-595, hsa-mir-520f, hsa-mir-26a-2, hsa-mir-2110, hsa-mir-497, hsa-mir-765, hsa-mir-20a, hsa-mir-148b,
hsa-mir-570, hsa-mir-135a-2, hsa-mir-301a, hsa-mir-3940, hsa-mir-146b, hsa-mir-518f, hsa-mir-1233-1, hsa-mir-211, hsa-let-7i, hsa-mir-302c, hsa-mir-493, hsa-mir-223, hsa-mir-711, hsa-mir-181b-1, hsa-mir-567, hsa-mir-450b, hsa-mir-376b, hsa-mir-668, hsa-let-7a-1, hsa-mir-498, hsa-mir-106a, hsa-mir-421, hsa-mir-522, hsa-mir-34c, hsa-mir-516b-1,
hsa-mir-941-4, hsa-mir-610, hsa-mir-320b-1, hsa-mir-7-2, hsa-mir-1827, hsa-mir-378d-1, hsa-mir-367, hsa-mir-376a-1, hsa-mir-340, hsa-mir-506, hsa-mir-95, hsa-mir-492, hsa-mir-517c, hsa-mir-1245a, hsa-mir-214, hsa-mir-206, hsa-mir-550b-1, hsa-mir-1228, hsa-mir-10b, hsa-mir-1273c, hsa-mir-18b, hsa-mir-30e, hsa-mir-129-1, hsa-mir-1297, hsa-mir-331,
hsa-mir-30a, hsa-mir-423, hsa-mir-200c, hsa-mir-640, hsa-mir-215, hsa-mir-3130-2, hsa-mir-520d, hsa-mir-760, hsa-mir-1-1, hsa-mir-512-2, hsa-mir-199a-2, hsa-mir-650, hsa-mir-9-3, hsa-mir-146a, hsa-mir-216b, hsa-mir-200a, hsa-mir-127, hsa-mir-218-2, hsa-mir-550b-2, hsa-mir-505, hsa-mir-150, hsa-mir-362, hsa-mir-208b, hsa-mir-22, hsa-mir-135b,
hsa-mir-598, hsa-mir-513c, hsa-mir-323b, hsa-mir-106b, hsa-mir-10a, hsa-mir-1302-1, hsa-mir-1303, hsa-mir-320d-2, hsa-mir-429, hsa-mir-1302-4, hsa-mir-3196, hsa-mir-617, hsa-mir-608, hsa-mir-518b, hsa-mir-302d, hsa-mir-642a, hsa-mir-1285-2, hsa-mir-378b, hsa-mir-151a, hsa-mir-509-3, hsa-mir-1231, hsa-mir-1299, hsa-mir-632, hsa-mir-92a-1, hsa-mir-29c,
hsa-mir-1258, hsa-mir-155, hsa-mir-590, hsa-mir-296, hsa-mir-128-2, hsa-mir-944, hsa-mir-1909, hsa-mir-642b, hsa-mir-630, hsa-mir-217, hsa-let-7a-2, hsa-mir-655, hsa-mir-519a-2, hsa-mir-222, hsa-mir-509-2, hsa-mir-369, hsa-mir-133a-1, hsa-mir-523, hsa-mir-103a-2, hsa-mir-16-2, hsa-mir-199b, hsa-mir-519d, hsa-mir-93, hsa-mir-130a, hsa-mir-1224,
hsa-mir-513a-1, hsa-mir-1275, hsa-mir-205, hsa-mir-190b, hsa-mir-942, hsa-mir-3186, hsa-mir-383, hsa-mir-3179-2, hsa-mir-33a, hsa-mir-374b, hsa-mir-601, hsa-mir-512-1, hsa-mir-298, hsa-mir-9-1, hsa-mir-564, hsa-mir-329-2, hsa-mir-596, hsa-mir-425, hsa-mir-532, hsa-mir-433, hsa-mir-19b-1, hsa-mir-30b, hsa-mir-137, hsa-mir-624, hsa-mir-599,
hsa-mir-7-3, hsa-mir-1234, hsa-mir-129-2, hsa-mir-138-2, hsa-mir-98, hsa-mir-124-1, hsa-mir-103a-1, hsa-mir-514a-1, hsa-mir-329-1, hsa-mir-34b, hsa-mir-525, hsa-mir-301b, hsa-mir-499b, hsa-mir-484, hsa-mir-15a, hsa-mir-449c, hsa-mir-622, hsa-mir-516a-2, hsa-mir-372, hsa-mir-1246, hsa-mir-561, hsa-mir-602, hsa-mir-16-1, hsa-mir-30c-1, hsa-mir-193a,
hsa-mir-140, hsa-mir-1301, hsa-mir-379, hsa-mir-144, hsa-let-7a-3, hsa-mir-583, hsa-mir-542, hsa-mir-1302-6, hsa-mir-1302-7, hsa-mir-1256, hsa-mir-181c, hsa-mir-181d, hsa-mir-378h, hsa-mir-431, hsa-mir-188, hsa-mir-21, hsa-mir-199a-1, hsa-mir-450a-1, hsa-mir-124-3, hsa-mir-526b, hsa-mir-520c, hsa-mir-92b, hsa-mir-1202, hsa-mir-153-2, hsa-mir-32,
hsa-let-7b, hsa-mir-151b, hsa-mir-18a, hsa-mir-29a, hsa-mir-181b-2, hsa-mir-382, hsa-mir-647, hsa-mir-185, hsa-mir-320d-1, hsa-mir-490, hsa-mir-2861, hsa-mir-1183, hsa-mir-191, hsa-mir-455, hsa-mir-621, hsa-mir-342, hsa-mir-452, hsa-mir-513b, hsa-mir-1-2, hsa-mir-1245b, hsa-mir-202, hsa-mir-648, hsa-mir-378i, hsa-mir-326, hsa-mir-494,
hsa-mir-574, hsa-mir-378c, hsa-mir-451b, hsa-mir-28, hsa-mir-584, hsa-mir-122, hsa-mir-125a, hsa-mir-661, hsa-mir-365a, hsa-mir-143, hsa-mir-320b-2, hsa-mir-196a-1, hsa-mir-503, hsa-mir-330, hsa-mir-614, hsa-mir-938, hsa-mir-302b, hsa-mir-193b, hsa-mir-101-2, hsa-mir-422a, hsa-mir-197, hsa-mir-96, hsa-mir-550a-1, hsa-let-7f-2, hsa-mir-134,
hsa-mir-135a-1, hsa-mir-105-1, hsa-mir-124-2, hsa-mir-424, hsa-mir-194-1, hsa-mir-663b, hsa-mir-1471, hsa-mir-384, hsa-mir-941-3, hsa-mir-300, hsa-mir-339, hsa-mir-1302-5, hsa-mir-501, hsa-mir-513a-2, hsa-mir-518c, hsa-mir-520e, hsa-mir-15b, hsa-mir-510, hsa-mir-659, hsa-mir-575, hsa-mir-1290, hsa-mir-3179-1, hsa-mir-126, hsa-mir-302a, hsa-mir-381,
hsa-mir-508, hsa-mir-500a, hsa-mir-148a, hsa-mir-758, hsa-mir-572, hsa-mir-483, hsa-mir-1181, hsa-mir-548d-1, hsa-mir-495, hsa-mir-325, hsa-mir-4306, hsa-mir-320a, hsa-mir-25, hsa-mir-320c-2, hsa-mir-374a, hsa-mir-1285-1, hsa-mir-128-1, hsa-mir-320c-1, hsa-mir-605, hsa-mir-17, hsa-mir-516a-1, hsa-mir-125b-1, hsa-mir-192, hsa-mir-139, hsa-mir-152,
hsa-mir-1293, hsa-mir-657, hsa-mir-569, hsa-mir-504, hsa-mir-365b, hsa-mir-577, hsa-mir-370, hsa-mir-518a-1, hsa-mir-708, hsa-mir-378f, hsa-mir-767, hsa-mir-633, hsa-mir-204, hsa-mir-184, hsa-mir-320e, hsa-mir-3179-3, hsa-mir-628, hsa-mir-520h, hsa-mir-107, hsa-mir-2355, hsa-mir-616, hsa-mir-520b, hsa-mir-544b, hsa-mir-221, hsa-mir-149,
hsa-mir-105-2, hsa-mir-196b, hsa-mir-1302-3, hsa-mir-593, hsa-mir-519a-1, hsa-mir-519b, hsa-mir-224, hsa-mir-371a, hsa-mir-744, hsa-mir-526a-2, hsa-mir-23a, hsa-mir-557, hsa-mir-9-2, hsa-mir-548b, hsa-mir-1305, hsa-mir-1271, hsa-mir-125b-2, hsa-mir-361, hsa-mir-1207, hsa-mir-551a, hsa-mir-181a-2, hsa-mir-646, hsa-mir-571, hsa-mir-638, hsa-mir-660,
hsa-mir-210, hsa-mir-33b, hsa-mir-27b, hsa-mir-130b, hsa-mir-409, hsa-mir-548a-3, hsa-mir-194-2, hsa-mir-411, hsa-mir-154, hsa-mir-186, hsa-mir-507, hsa-mir-1322, hsa-mir-487a, hsa-mir-378e, hsa-mir-502, hsa-mir-302e, hsa-mir-195, hsa-mir-378d-2, hsa-mir-671, hsa-mir-1249, hsa-mir-637, hsa-mir-520g, hsa-mir-1233-2, hsa-mir-766, hsa-mir-4257,
hsa-mir-187, hsa-mir-518e, hsa-mir-345, hsa-mir-652, hsa-mir-548c, hsa-mir-1179, hsa-mir-1229, hsa-mir-548a-2, hsa-mir-491, hsa-mir-591, hsa-let-7g, hsa-mir-1260a, hsa-mir-625, hsa-mir-328, hsa-mir-449a, hsa-mir-338, hsa-mir-1302-8, hsa-mir-99b, hsa-mir-410, hsa-mir-299, hsa-mir-145, hsa-mir-526a-1, hsa-let-7d, hsa-mir-514a-3, hsa-mir-377,
hsa-mir-335, hsa-mir-141, hsa-mir-302f, hsa-mir-363, hsa-mir-514a-2, hsa-mir-603, hsa-mir-103b-1, hsa-mir-3148, hsa-mir-487b, hsa-mir-873, hsa-mir-31, hsa-mir-30c-2, hsa-mir-346, hsa-mir-212, hsa-mir-7-1, hsa-mir-874, hsa-let-7c, hsa-mir-99a, hsa-mir-550a-3, hsa-mir-142, hsa-mir-519c, hsa-mir-20b, hsa-mir-138-1, hsa-mir-376c, hsa-mir-19a,
hsa-mir-136

microRNA set: Acute promyelocytic leukemia
